Organism: Arabidopsis thaliana
Source: Gene Ontology annotations
Aspect: molecular function
Evidence codes: IBA biological aspect of ancestor; IEA electronic annotation

Genes annotated directly (2):
- AT2G44420: enables, IEA; IBA
- AT2G41760 (amino-terminal glutamine amidohydrolase): enables, IEA

GO term: protein-N-terminal asparagine amidohydrolase activity
Catalysis of the reaction: N-terminal L-asparaginyl-[protein] + H+ + H2O = N-terminal L-aspartyl-[protein] + NH4+. This reaction is the deamidation of an N-terminal asparagine residue in a peptide or protein.
Identifier: GO:0008418
Parent terms: is a protein asparagine deamidase activity
